Organism: Homo sapiens
Source: ChIP-Atlas target genes
Method: ChIP-seq peaks within 1 kb of the transcription start site, averaged over public experiments; at most 1,000 genes are listed

Genes ranked by mean peak score (1000):
SP2, SPATC1L, FAF2, DNM2, RAB5B, TOM1L2, DRC3, EGR1, NLK, SP1, SLC25A25, NAIF1, EVI5L, RFX1, CIC, MCOLN1, TMEM80, DEAF1, KHSRP, SDE2, ALKBH5, FBH1, ANKRD16, GTF2IRD2B, MAP3K14,
HNRNPL, ZNF687, OSBP, MARK2, KDM4A, AKIRIN1, RBFOX2, ZFP1, POLR2J3, PLEKHG2, RCOR3, HNRNPC, ATP5F1B, MIER1, DNAI4, LRCH4, FBXO24, ZFAND6, SERTAD3, MDM4, GLUL, MORF4L1, PAFAH1B2, PPIE, FLAD1,
CHKB, CDC27, DCAF7, U2AF2, ANKHD1-EIF4EBP3, ANKHD1, ERCC4, ABHD2, BAG3, H3-3A, OGA, UPF2, TBC1D10B, MYL11, KDM4B, PIK3R2, RABEP2, BRSK2, C14orf119, ACIN1, C1QTNF6, XPO1, MTA2, IFT27, BRWD1,
TXNL1, DR1, DCLRE1B, AP4B1, UBE2J2, ALKBH7, RAB40C, YTHDF2, PDE4C, RPL28, TSLIG1, RBBP4, DDX50, AIP, MZF1, PABPC1, HNRNPA3, EIF5, TOM1, TESMIN, UBE2M, ZSWIM3, ACOT8, EIF4G3, SETDB1,
MAF1, ORC2, NFE2L1, QKI, SBNO1, PEX5, GATAD2A, PFKM, MAPK1IP1L, TEX22, AP2S1, JPT1, DENR, NIPSNAP1, DHX9, ZBTB17, VCL, TEPSIN, NDUFAF8, SOCS5, GPN3, FAM216A, MEMO1, STIP1, RAB11B,
FBXL20, CDK9, VDAC2, TRAF2, TMEM60, PHTF2, DYNLL2, ENSA, AKAP10, EIF2AK3, SMARCD2, CBX8, PRR14, CDK12, PTMA, HNRNPDL, EIF4B, RAC1, KAT6B, SEPTIN2, HDLBP, MCL1, ZNF24, MARCHF7, ATF7-NPFF,
ATF7, MAP2K2, TSC22D1, P3H4, FKBP10, NUCKS1, NFATC2IP, ARF4, TMEM238, MPC2, DCAF6, ZNF654, CGGBP1, ZSWIM6, TMEM160, ZMIZ2, RNF187, YWHAH, PHF13, NFIA, AK2, YPEL3, SCAF8, SMG9, NUCB2,
TSEN34, MBOAT7, MYLIP, HBP1, HNRNPH1, PRCD, THRAP3, TCF3, SVBP, ERMAP, WDR1, RAD23B, MTMR4, PRRC2B, COIL, ZSWIM4, PODNL1, DCAF15, PPP2CA, TMEM39B, SKIC2, NELFE, DNAJB12, PABPN1, LOC101927572,
ALKBH6, ZNF524, FIZ1, DCTN6, ABI2, HLTF, SRRM2, NDUFS3, KBTBD4, ZNF76, RFX5, PRKACA, NFYC, CCDC8, PTPN9, KCTD9, CDCA2, GSK3B, SPAG7, EIF4A1, KMT5C, HSPA8, SPECC1, GTPBP4, H2AZ2,
PPP1R13B, PIM1, GOLGA1, ZBTB33, PTPRU, CREM, PALS1, MADD, DDX39A, CDK19, AMD1, PBLD, HNRNPH3, KAZALD1, UIMC1, STAU1, GET4, PGK1, CREBBP, NUCLEOLIN, RAB5A, MRPL24, EFHB, MPV17L2, ZSCAN30,
GNAI2, RNF213, UTP4, DERPC, CHTF8, HDGFL2, STT3A, RPL5, JUP, GPR108, EIF2D, HBS1L, G3BP1, KDM3A, EBAG9, WFS1, EFTUD2, DNAAF19, HCFC2, GLT8D2, CAPZB, C1orf210, RPS11, CAMTA1, TCERG1,
WDR13, DCAF1, PRRT1, PPT2, RNF11, RFK, NAA38, LENG1, LUC7L2, SKI, PUF60, ORC4, MBD5, TOB1, ATP7B, ALG11, BRPF1, TP53RK, PIP4P2, ABTB2, ZCWPW2, AZI2, COLEC11, EEF1A1, TMEM9,
PRMT1, UBA2, SREK1, PGAP1, ZBTB3, ZC3H11A, SELENOF, HS2ST1, TCF25, ARL17B, ARL17A, MSL2, SREBF1, FRAT2, RAB39A, UGP2, CSDE1, CENPA, VAX2, PRKN, PACRG, MGAT1, DEDD, CHD3, ZBTB37,
TOMM40, SYT1, FAM76A, CHD8, USP19, KCTD2, ATP5PD, KAT7, LARP1, RMI1, HNRNPK, PANK2, LTA4H, MTA3, SLC25A42, VPS37A, CNOT7, ZNF414, USP9X, SLBP, CCDC61, CNOT3, ZFYVE21, XRCC3, CNOT4,
SEPTIN7, YPEL5, PCIF1, PNRC1, FLOT1, EPB41, RPLP2, UNK, SALL2, SPSB3, PXMP2, PPP1R14B, POLE, USP25, STX5, MRPL45, PRRC2A, USP16, ZNF740, CSAD, CCAR2, MAPRE1, THBS3, MTX1, CYTH2,
EHD1, MYH9, NAA35, INO80C, RPL32, PAIP2B, ZMYM1, LSM12, AP2A1, STAT6, FOS, WDR59, MTOR, IRF3, BCL2L12, PTBP1, PMF1-BGLAP, PMF1, SLC25A11, RNF167, PRKAR1A, TMEM37, CYB5A, ATG9A, ANKZF1,
RABGAP1, PPP4R2, CECR2, HDAC2, NCDN, KIAA0319L, MYCBP2, PBX2, ECSIT, RBM4, RNF5, AGPAT1, ALDOA, NRDC, PTPN4, SNX27, OCIAD1, PRDX1, TMEM63B, MRPL14, FNTA, ASXL1, PWWP2A, UBR5, SRF,
PPM1A, KANSL3, ERCC6L2, HNRNPU, TPT1, SF1, HNRNPH2, TDRKH, SRCAP, LOC730183, DNAJB5, TRIM28, SLC35E4, MRTFA, FTH1, BPGM, ENTREP3, CHAF1A, TSC1, GFI1B, TMEM53, ARMH1, KANSL1, ACBD3, NUTF2,
CENPT, IGF2BP3, ACBD6, ARF3, ACTB, ST3GAL2, TMEM106B, PTGES3, RNF138, GOLPH3L, NCAPH, YARS1, S100PBP, CDC5L, ZC3H15, PPM1B, RBM15, CANX, SMC3, QRICH1, GGA1, ETV4, INTS13, FGFR1OP2, FAM168A,
SRSF9, DYNLL1, PCGF3, SLC39A1, TSEN54, PEX10, FKBP8, CASKIN2, FBRS, PPP2R5A, ZBTB2, EPN1, BAG6, FAM13B, GLRX5, RBM14-RBM4, RBM14, E2F6, TGFBR3, HNRNPD, EIF4E, PPP6R3, ZNF565, ZNF146, ZBTB26,
RHBDD3, NUMB, EWSR1, TBKBP1, CEP41, PROSER3, HSPB6, LRRC45, CENPX, HIBADH, TNRC6A, TM2D3, E2F8, TIMM17A, ST3GAL3, CBX5, WDHD1, SOCS4, CFAP144, PCDH9, KLHL5, OPA3, DPP8, NEMP1, ARGLU1,
PDE4A, PLA2G4C, SNRNP25, POLR3K, FAM53C, CDC25C, ACAP2, SIX5, ACTR1A, ZC3H4, PGM2L1, CCNI, ENHO, SRRT, DGKH, LUC7L3, WRNIP1, ABCB8, RAB1B, WDR45B, NFAT5, GABARAPL2, DDX42, CELF3, CCDC47,
ALAS1, SMG5, SELENOO, KEAP1, SMNDC1, MRO, ROR1, TMED8, SAMD15, CSF1, IBA57, TCF19, CCHCR1, PEAK1, HMG20A, ATAD2, TUBB4B, SENP7, RHEB, BCL2L11, PGAP2, GTF2I, NF2, CD276, KMT2A,
UBE2I, OPN3, CHML, YJU2, ADIPOR2, TMLHE, SPRY3, RPS19, FSD1L, ISOC2, CACNA1H, METTL9, TTC23, LRRC28, HOXA4, INO80, PKNOX1, SRSF10, SIRT5, DPYSL5, PPP2R5C, OTUB1, CSNK1D, RPS5, SMYD4,
RPA1, CCDC102A, APBB1, POLD4, OGDH, C6orf89, WDR81, BCAS3, SKIDA1, CPEB4, UBE2L3, ZDHHC17, UBE2D3, PEF1, DCTN4, SPATS2, RPL12, LRSAM1, TIPIN, LMBR1, FRMD5, TRIQK, RPL18A, PIAS3, FAM222B,
ANP32E, RAD23A, MAGI3, BEX3, H4C11, ZNF184, GATAD2B, WWOX, USP35, KCTD21, COQ8A, PAK1, NRF1, WDR62, THAP8, CYB561D1, COPS3, TMEM94, PAFAH1B1, S100A13, CHTOP, SENP1, LYNX1-SLURP2, LYNX1, TRAPPC3,
USP47, SLC25A12, SEC63, PRR19, PAFAH1B3, BCLAF1, TNRC6B, HNRNPR, TRIM62, CDCA7, NME1-NME2, NME1, GPR137, DHRS4L1, NDRG2, SYNCRIP, SAV1, TBPL1, HNRNPA2B1, ZFAND3, BAIAP2, ZMPSTE24, ZFP62, FNBP1, EEPD1,
USPL1, HMGB1, PPRC1, VCP, UBE2R2, CUL4B, THOC2, RPL10A, SEPTIN9, CDC7, RPS26, MAP3K3, ZNF3, TMUB2, MTHFR, CLCN6, BAZ1B, D2HGDH, WAC, PRKCSH, ODAD3, KIF1B, SPAG16, PTPRG, HOOK1,
PHF5A, ACO2, SUMO1, DOLPP1, ARHGEF17, PARP1, GPRASP2, ARMCX5-GPRASP2, ZNF143, LMBRD1, ZBED11, CMTM3, SLC12A5, RAB3D, GPBP1, ZGRF1, MACO1, LARP7, QPRT, PPP4R3B, OSER1, MAPK14, DCUN1D4, RLF, RAB10,
PCBP1, EFNA4, TMEM200B, LHX4, ATF1, ACTR8, TADA3, RHOB, ING5, ARPC4-TTLL3, ARPC4, IREB2, CYBC1, ACLY, USE1, COPZ1, WASF1, NMT1, DCAKD, CDC40, CFAP410, BHLHE40, GBA1, MAN1A2, SLX1B,
SLX1A, HNRNPF, BOLA2B, BOLA2, ZNF263, CYB5D1, CELSR3, REV3L, TNPO3, LINC02210-CRHR1, SHOC2, BBIP1, KCTD15, ZNF77, CTU1, SLC44A2, SMIM29, FAM193B, SMAP1, DIAPH1, CARM1, HPS5, GTF2H1, LOXL3, DOK1,
CLN5, PYM1, UBXN8, SWSAP1, CAND2, RPS6KC1, POLR1D, LNX2, NFRKB, TMBIM6, ASMTL, ZNF862, SYT7, PPP6R1, ZKSCAN2, MSMO1, SELENOT, CASC3, FOXO3, VMAC, NDUFA11, IRF2BPL, RAB4B, LAMP1, STMN1,
MGA, OAZ1, KNTC1, ZBTB7B, ASH1L, SF3B4, PPP2R2D, NRL, DCAF11, IDH1, STK11, SLC35E2B, CIPC, TAF6, CNPY4, EZH2, TAF8, ZNF292, STT3B, MAD2L2, ZNHIT2, CBX3, TTK, NTMT1, CFL1,
KAT6A, PCNP, AIFM1, TEX10, LRIG1, ZSCAN2, HAPSTR1, ARRDC4, ELAC2, CEP131, CUL3, SPECC1L, ZNF444, SETD5, NCAPG, CTSV, STAT3, UBAP2, MATR3, SSR4, IDH3G, ENPP5, C2CD2L, PTBP2, TPR,
ODR4, ZNF688, OAZ2, LMAN2, COPS7A, CBX1, RASSF7, LMNTD2, DDX49, COPE, ATG2B, TRNAU1AP, PAQR9, MAZ, RNF121, PRDM9, LOC100133315, BRD10, TMEM250, ANXA4, AAK1, SELENOM, TMEM205, CCDC159, PHF3,
IPO13, AURKAIP1, PHPT1, SAMD1, STK35, BEND7, EIF1, SHC2, MCMBP, FASTKD4, LRPAP1, HNRNPUL1, RNF130, ST3GAL4, PPP1R3F, UBE2H, RPL27, RBM38, SHKBP1, PUM1, DNAH2, C6orf136, GRSF1, CDIPT, ING4,
GBF1, ATXN1L, JOSD2, GAPVD1, NDUFS8, TBCC, OLFM2, BICRAL, SAMD4B, KMT2E, ABLIM1, ZZZ3, GK, ZBTB25, ZBTB1, ITSN1, CRYZL1, ACADM, CCDC167, PRKAA1, WBP4, ELF1, SPIN1, HSPA5, DZIP3,
CIP2A, ZNF516, POLE4, GLCCI1, ZNF629, USP34, IQGAP1, RPE, SEC22C, PCTP, GTF3C5, ZNF562, HECTD1, UCHL3, PPP3CB, COMMD6, ADGRL1, KPNB1, USP3, UBQLN4, LAMTOR2, FAM222A, ZNF185, ARAP1, MRPL38,
ZER1, SUDS3, TRIM11, ELMO2, MYCL, SQLE, SMARCA1, SZRD1, PRDX4, MAP7D1, EHBP1, ZNF684, NET1, INTS3, ERFE, UBE2G1, NHSL3, SLX9, ZHX3, NKTR, RBM18, MRRF, ZSCAN20, ZNF574, EEF2,
MED23, ZWILCH, RPL4, HACL1, BTD, MTF2, EP300, NGDN, MYH10, GRN, RPLP0, GRK7, GPR180, EMC9, PRR3, ZYX, TMEM18, FAM131B, MEA1, KLHDC3, MAPRE3, NOLC1, FUS, STX16, CD2BP2

Factor: MBD6 (methyl-CpG binding domain protein 6)
